Organism: Homo sapiens
Source: Harmonizome dataset GO Biological Process Annotations 2015
Set type: biological process

Genes (12):
- APOE (apolipoprotein E)
- DGAT1 (diacylglycerol O-acyltransferase 1)
- DGAT2 (diacylglycerol O-acyltransferase 2)
- GOT1 (glutamic-oxaloacetic transaminase 1)
- GPAM (glycerol-3-phosphate acyltransferase, mitochondrial)
- INS (insulin)
- MLXIPL (MLX interacting protein like)
- POLD1 (DNA polymerase delta 1, catalytic subunit)
- PRKAA1 (protein kinase AMP-activated catalytic subunit alpha 1)
- PRKAA2 (protein kinase AMP-activated catalytic subunit alpha 2)
- SIRT1 (sirtuin 1)
- XBP1 (X-box binding protein 1)

Set: fatty acid homeostasis
Any process involved in the maintenance of an internal steady state of fatty acid within an organism or cell. (Gene Ontology, GO_0055089)
Link: http://amigo.geneontology.org/amigo/term/GO:0055089
